# proximal dendrite (GO:1990635)

Organism: Mus musculus
Source: miEAA, GO Annotations indirect mature

microRNAs (36):
- mmu-let-7b-5p
- mmu-miR-136-5p
- mmu-miR-149-5p
- mmu-miR-17-5p
- mmu-miR-181a-5p
- mmu-miR-200b-3p
- mmu-miR-200c-3p
- mmu-miR-26a-5p
- mmu-miR-297a-5p
- mmu-miR-297b-3p
- mmu-miR-30e-5p
- mmu-miR-3110-3p
- mmu-miR-324-3p
- mmu-miR-329-3p
- mmu-miR-340-5p
- mmu-miR-344d-3p
- mmu-miR-344e-3p
- mmu-miR-362-3p
- mmu-miR-362-5p
- mmu-miR-369-3p
- mmu-miR-374b-5p
- mmu-miR-410-3p
- mmu-miR-429-3p
- mmu-miR-466a-3p
- mmu-miR-466d-3p
- mmu-miR-466e-3p
- mmu-miR-466f-3p
- mmu-miR-466n-3p
- mmu-miR-466q
- mmu-miR-467f
- mmu-miR-467g
- mmu-miR-539-5p
- mmu-miR-543-3p
- mmu-miR-669c-3p
- mmu-miR-669m-3p
- mmu-miR-9-5p
